WBP1
Homo sapiens, miEAA, NPInter mature

microRNAs (14):
hsa-miR-326 hsa-miR-199b-5p hsa-miR-454-3p hsa-miR-4295 hsa-miR-532-3p hsa-miR-149-3p hsa-miR-330-3p hsa-miR-4644 hsa-miR-130a-3p hsa-miR-301a-3p hsa-miR-301b-3p hsa-miR-3666 hsa-miR-199a-5p hsa-miR-130b-3p
